GO Molecular Function Annotations
Organism: Homo sapiens
Source: Harmonizome
curated annotations of genes with molecular functions

## corticotropin-releasing hormone activity
The action characteristic of corticotropin-releasing hormone (CRH), any of a number of peptides released by the mammalian hypothalamus into the hypophyseal-portal circulation in response to neural and/or chemical stimuli. Upon receptor binding, CRH increases the rate of corticotropin secretion by the anterior pituitary. (Gene Ontology, GO_0017045)
Genes: CRH

## dead/h-box rna helicase binding
Interacting selectively and non-covalently with the enzyme DEAD/H-box RNA helicase. (Gene Ontology, GO_0017151)
Genes: AKAP8L, POT1, SP7

## secondary active oligopeptide transmembrane transporter activity
Catalysis of the transfer of an oligopeptide or oligopeptides from one side of the membrane to the other, up the solute's concentration gradient. The transporter binds the solute and undergoes a series of conformational changes. Transport works equally well in either direction. (Gene Ontology, GO_0015322)
Genes: CDH17, SLC15A1

## melanocortin receptor binding
Interacting selectively and non-covalently with a melanocortin receptor. (Gene Ontology, GO_0031779)
Genes: ASIP, MRAP, MRAP2, POMC

## type b gastrin/cholecystokinin receptor binding
Interacting selectively and non-covalently with a type B gastrin/cholecystokinin receptor. (Gene Ontology, GO_0031741)
Genes: CCKBR

## inhibitory mhc class i receptor activity
Combining with a MHC class I protein complex to mediate signaling that inhibits activation of a lymphocyte. (Gene Ontology, GO_0032396)
Genes: KIR3DL1, LILRB1

## inositol-1,3,4-trisphosphate 5-kinase activity
Catalysis of the reaction: 1D-myo-inositol 1,3,4-trisphosphate + ATP = 1D-myo-inositol 1,3,4,5-tetrakisphosphate + ADP + 2 H(+). (Gene Ontology, GO_0052726)
Genes: ITPK1

## trans-2-enoyl-coa reductase (nadph) activity
Catalysis of the reaction: acyl-CoA + NADP+ = trans-2,3-dehydroacyl-CoA + NADPH + H+. (Gene Ontology, GO_0019166)
Genes: DECR2, MECR, PECR

## group ii metabotropic glutamate receptor activity
A G-protein coupled receptor that is activated by trans-1-aminocyclopentane-1,3-dicarboxylic acid (t-ACPD) and inhibits adenylate cyclase activity. (Gene Ontology, GO_0001641)
Genes: GRM2, GRM3

## voltage-gated potassium channel activity involved in sa node cell action potential repolarization
Catalysis of the transmembrane transfer of a potassium ion by a voltage-gated channel through the plasma membrane of an SA node cell contributing to the repolarization phase of an action potential. A voltage-gated channel is a channel whose open state is dependent on the voltage across the membrane in which it is embedded. (Gene Ontology, GO_0086090)
Genes: KCNA5

## sodium-dependent organic anion transmembrane transporter activity
Catalysis of the transfer of organic anions from one side of a membrane to the other, in a sodium dependent manner. (Gene Ontology, GO_0043250)
Genes: SLC10A6

## purine ribonucleotide transmembrane transporter activity
Catalysis of the transfer of a purine ribonucleotide, any compound consisting of a purine ribonucleoside (a purine organic base attached to a ribose sugar) esterified with (ortho)phosphate, from one side of a membrane to the other. (Gene Ontology, GO_0005346)
Genes: SLC25A17, SLC25A24, SLC25A42, SLC25A6, SLC35B2

## pyrimidine-specific mismatch base pair dna n-glycosylase activity
Catalysis of the removal of mismatched pyrimidine bases in DNA. Enzymes with this activity recognize and remove pyrimidines present in mismatches by cleaving the N-C1' glycosidic bond between the target damaged DNA base and the deoxyribose sugar. The reaction releases a free base and leaves an apyrimidinic (AP) site. (Gene Ontology, GO_0008263)
Genes: MBD4, TDG

## l-aspartate:2-oxoglutarate aminotransferase activity
Catalysis of the reaction: L-aspartate + 2-oxoglutarate = oxaloacetate + L-glutamate. (Gene Ontology, GO_0004069)
Genes: GOT1, GOT2

## steroid dehydrogenase activity, acting on the ch-ch group of donors
Catalysis of an oxidation-reduction (redox) reaction in which a CH-CH group acts as a hydrogen or electron donor and reduces a hydrogen or electron acceptor, and in which one substrate is a sterol derivative. (Gene Ontology, GO_0033765)
Genes: SRD5A1, SRD5A2, SRD5A3

## histone demethylase activity (h4-r3 specific)
Catalysis of the removal of a methyl group from arginine at position 3 of the histone H4 protein. (Gene Ontology, GO_0033749)
Genes: JMJD6

## vitamin d receptor activator activity
Interacting (directly or indirectly) with vitamin D receptors such that the proportion of receptors in the active form is increased. (Gene Ontology, GO_0071884)
Genes: BAZ1B

## mhc class ii protein binding, via antigen binding groove
Interacting selectively and non-covalently with the antigen binding groove of major histocompatibility complex class II molecules. (Gene Ontology, GO_0042658)
Genes: CD74

## dna topoisomerase type i activity
Catalysis of a DNA topological transformation by transiently cleaving one DNA strand at a time to allow passage of another strand; changes the linking number by +1 per catalytic cycle. (Gene Ontology, GO_0003917)
Genes: TOP1, TOP1MT, TOP3A, TOP3B

## er retention sequence binding
Interacting selectively and non-covalently with an endoplasmic reticulum (ER) retention sequence, a specific peptide sequence that ensures a protein is retained within the ER. (Gene Ontology, GO_0046923)
Genes: CEMIP, KCNIP2, KDELR1, KDELR2, KDELR3

## corticotropin hormone receptor binding
Interacting selectively and non-covalently with a corticotropin hormone receptor. (Gene Ontology, GO_0031780)
Genes: MRAP, MRAP2

## calcium-transporting atpase activity involved in regulation of cardiac muscle cell membrane potential
Catalysis of the transfer of a solute or solutes from one side of a cardiac muscle cell plasma membrane to the other according to the reaction: ATP + H2O + Ca2+(cis) = ADP + phosphate + Ca2+(trans). The transfer contributes to the regulation of the plasma membrane potential. (Gene Ontology, GO_0086039)
Genes: ATP2A2

## group iii metabotropic glutamate receptor activity
A G-protein coupled receptor that is activated by L-AP-4 and inhibits adenylate cyclase activity. (Gene Ontology, GO_0001642)
Genes: GRM3, GRM4, GRM6, GRM7, GRM8

## inositol-1,4,5-trisphosphate 6-kinase activity
Catalysis of the reaction: D-myo-inositol 1,4,5-trisphosphate + ATP = D-myo-inositol 1,4,5,6-tetrakisphosphate + ADP + 2 H(+). (Gene Ontology, GO_0000823)
Genes: IPMK

## nuclear export signal receptor activity
Combining with a nuclear export signal (NES) to mediate transport of the NES-containing protein through the nuclear pore to the cytoplasm. (Gene Ontology, GO_0005049)
Genes: CSE1L, NUP42, XPO7

## receptor signaling protein serine/threonine phosphatase activity
Conveys a signal from an upstream receptor or intracellular signal transducer by catalysis of the reaction: protein serine phosphate + H2O = protein serine + phosphate, and protein threonine phosphate + H2O = protein threonine + phosphate. (Gene Ontology, GO_0009400)
Genes: PGAM5

## beta-1,3-galactosyl-o-glycosyl-glycoprotein beta-1,6-n-acetylglucosaminyltransferase activity
Catalysis of the reaction: UDP-N-acetyl-D-glucosamine + beta-D-galactosyl-(1->3)-N-acetyl-D-galactosaminyl-R = UDP + beta-D-galactosyl-(1->3)-[N-acetyl-beta-D-glucosaminyl-(1->6)]-N-acetyl-D-galactosaminyl-R. (Gene Ontology, GO_0003829)
Genes: GCNT1, GCNT3, GCNT4

## inositol tetrakisphosphate 1-kinase activity
Catalysis of the reaction: 1D-myo-inositol 3,4,5,6-tetrakisphosphate + ATP = 1D-myo-inositol 1,3,4,5,6-pentakisphosphate + ADP. (Gene Ontology, GO_0047325)
Genes: ITPK1

## activin receptor activity, type ii
Combining with activin to initiate a change in cell activity; upon ligand binding, binds to and catalyses the phosphorylation of a type I activin receptor. (Gene Ontology, GO_0016362)
Genes: ACVR2B, BMPR2

## thyroid hormone transmembrane transporter activity
Catalysis of the transfer of thyroid hormones from one side of the membrane to the other. Thyroid hormone are any of the compounds secreted by the thyroid gland, largely thyroxine and triiodothyronine. (Gene Ontology, GO_0015349)
Genes: SLC16A2

